# neurofilament cytoskeleton organization

Organism: Gallus gallus
Source: Gene Ontology annotations
Aspect: biological process
Evidence codes: IEA electronic annotation

A process that is carried out at the cellular level which results in the assembly, arrangement of constituent parts, or disassembly of cytoskeletal structures comprising neurofilaments and their associated proteins.

Genes annotated directly (1):
- ATF2 (activating transcription factor 2): involved in, IEA

Identifier: GO:0060052
Synonyms: neurofilament cytoskeleton organisation
Parent terms: is a intermediate filament cytoskeleton organization
